Organism: Drosophila melanogaster
Source: Alliance of Genome Resources curated wild-type expression

Genes expressed here (3):
- Gr33a (Gustatory receptor 33a): (third instar larval stage, in situ reporter) PMID:27555807
- Gr36c (Gustatory receptor 36c): (third instar larval stage, in situ reporter) PMID:27555807
- Gr66a (Gustatory receptor 66a): (third instar larval stage, in situ reporter) PMID:27555807

Structure: gustatory receptor neuron C1 of the terminal organ distal group
Larval gustatory receptor neuron of the terminal organ distal group. It has a cell body in the terminal organ ganglion and innervates campaniform sensillum P2 of the terminal organ distal group (Rist and Thum, 2017). There is one of these cells per hemisphere and it expresses a wide range of gustatory receptors (at least 17) (Kwon et al., 2011). The C1 neuron has a weak response to caffeine (Choi et al., 2016).
Identifier: FBbt:00047455
Parent terms: is a sensory neuron of campaniform sensillum; is a bitter-sensing neuron; is a gustatory receptor neuron of terminal organ distal group
